Cortical sclerosis
Homo sapiens, Human Phenotype Ontology gene annotations

Sclerosis (abnormal hardening) of cortical bone, characterized by increased radiodensity.

Identifier: HP:0005652
Parent terms: is a Abnormal cortical bone morphology; is a Increased bone mineral density

Genes with this phenotype in their diseases (5):
- CLCN7 (Cl-/H+ antiporter 7): Intermediate osteopetrosis (ORPHA:210110, frequent)
- PLEKHM1 (pleckstrin homology and RUN domain containing M1): Intermediate osteopetrosis (ORPHA:210110, frequent)
- SLC4A2 (solute carrier family 4 member 2): osteopetrosis, autosomal recessive 9 (OMIM:620366, 1/1)
- SOST (sclerostin): craniodiaphyseal dysplasia, autosomal dominant (OMIM:122860, 1/1)
- TCIRG1 (T cell immune regulator 1, ATPase H+ transporting V0 subunit a3): Intermediate osteopetrosis (ORPHA:210110, frequent)
